# Sarcoma

Organism: Homo sapiens
Source: Enrichr library GeDiPNet 2023
Set type: genes associated with a disease
Resource: http://gedipnet.bicnirrh.res.in/

Genes (43):
PDGFRA, EWSR1, BCOR, NF1, PIK3CA, HRAS, PRAME, ZNF667-AS1, CREB1, SDHA, RB1, ATF1, MDM4, BMPR1B, MCL1, GNAS, PMS2, CHEK2, SOX2, CIC, WRN, CDKN2A, IL6, TP53, CSF2,
IFNG, TNF, NF2, ATM, KIT, MAML3, JUN, WT1, SMARCA4, SDHB, GDF5, GSTP1, FLT4, MLH1, PAX3, SDHC, C11orf65, MDM2
